transglutaminase
Homo sapiens, Harmonizome dataset GeneRIF Biological Term Annotations

Set type: biological term
Association: gene-biological term associations from literature-supported statements describing functions of genes
Measurement: association by literature curation

Genes (71):
ADCY1 ADGRG1 AKAP13 APP AR ATXN1 BCL2 BCR BDNF CALB1 CFLAR CREB1 CST6 CTNNB1 CTSL CTSV CXCL1 CXCL8 DNAJB2 E2F7 EGFR ESR1 F13A1 FAS FASLG
FN1 HTT IFNG IGFBP3 ITGA3 ITGA5 ITGB1 ITIH1 ITIH2 IVL KDR LACRT LRP1 MMP9 NFKB1 NME1 NME2 PDGFRB PDIA3 PI3 PLAAT4 PPARG RARA RARG RB1
RELA S100A11 SDC2 SDC4 SNCA SP1 SPP1 SRC TGFBI TGM1 TGM2 TGM3 TGM4 TGM5 TGM6 TNF TNFRSF10B TNFSF10 TP53 TRPV5 TXN
